Relations of Homo sapiens PHLDB3 in curated interaction databases, through Pathway Commons

PHLDB3 interacts with BMAL1 (IntAct/BioGRID) [PMID 27173435]; CAVIN1 (IntAct/BioGRID) [PMID 27173435]; CCDC85A (BioGRID) [PMID 33961781]; CCDC93 (IntAct/BioGRID) [PMID 27173435]; CCHCR1 (IntAct/BioGRID) [PMID 27173435]; CDC16 (IntAct/BioGRID) [PMID 28514442, 33961781]; CDC25C (BioGRID) [PMID 27432908]; CENPJ (IntAct/BioGRID) [PMID 26496610]; CHTOP (IntAct/BioGRID) [PMID 32296183]; CLOCK (IntAct/BioGRID) [PMID 27173435]; CNKSR1 (IntAct/BioGRID) [PMID 28514442, 33961781]; CRHBP (IntAct/BioGRID) [PMID 26186194, 28514442, 33961781]; CRYBB3 (BioGRID) [PMID 33961781]; DUSP16 (BioGRID) [PMID 33961781]; DZIP3 (IntAct/BioGRID) [PMID 27173435]; EIF2B5 (BioGRID) [PMID 33961781]; EPHA2 (IntAct/BioGRID) [PMID 35384245]; FAXC (BioGRID) [PMID 33961781]; GIT2 (IntAct/BioGRID) [PMID 27173435]; GOLGA5 (IntAct/BioGRID) [PMID 27173435]; GPR156 (IntAct/BioGRID) [PMID 28514442, 33961781]; GRIPAP1 (IntAct/BioGRID) [PMID 27173435]; HAUS6 (IntAct/BioGRID) [PMID 27173435]; HMG20A (IntAct/BioGRID) [PMID 27173435]; IL13RA2 (IntAct/BioGRID) [PMID 28514442, 33961781].
PHLDB3 interacts with INSYN1 (BioGRID) [PMID 33961781]; ISM2 (BioGRID) [PMID 33961781]; JUN (IntAct/BioGRID) [PMID 27173435]; KBTBD7 (IntAct/BioGRID) [PMID 28514442]; KCNE3 (BioGRID) [PMID 33961781]; KDM1A (IntAct/BioGRID) [PMID 27173435]; KIF14 (BioGRID) [PMID 31586073]; KIR2DL1 (BioGRID) [PMID 33961781]; KIR2DL4 (BioGRID) [PMID 33961781]; KLHL2 (IntAct/BioGRID) [PMID 28514442, 33961781]; KRT2 (BioGRID) [PMID 33961781]; LCK (BioGRID) [PMID 34079125]; LIPH (BioGRID) [PMID 26186194]; MAP10 (BioGRID) [PMID 33961781]; MAX (IntAct/BioGRID) [PMID 27173435]; MBIP (IntAct/BioGRID) [PMID 26186194, 28514442, 33961781]; MDM2 (BioGRID) [PMID 28008906]; MIER2 (IntAct/BioGRID) [PMID 26186194, 28514442]; MYC (BioGRID) [PMID 29467282]; NCKAP5L (IntAct/BioGRID) [PMID 27173435]; NTRK1 (IntAct/BioGRID) [PMID 35384245]; NTRK2 (IntAct/BioGRID) [PMID 35384245]; NUF2 (IntAct/BioGRID) [PMID 27173435]; OIP5 (IntAct/BioGRID) [PMID 27173435]; PHF21A (IntAct/BioGRID) [PMID 27173435].
PHLDB3 interacts with PKN3 (IntAct/BioGRID) [PMID 27173435]; PRG2 (BioGRID) [PMID 26186194]; PRKN (BioGRID) [PMID 35256949]; PSMD9 (IntAct/BioGRID) [PMID 27173435]; PTGER3 (BioGRID) [PMID 26186194]; PTGES3 (BioGRID) [PMID 33961781]; RAB30 (IntAct/BioGRID) [PMID 28514442, 33961781]; RABGAP1L (IntAct/BioGRID) [PMID 27173435]; RABGEF1 (IntAct/BioGRID) [PMID 27173435]; RALBP1 (IntAct/BioGRID) [PMID 28514442, 31980649, 33961781]; RCOR1 (IntAct/BioGRID) [PMID 27173435]; RIPK4 (IntAct/BioGRID) [PMID 26972000]; RPRD1A (IntAct/BioGRID) [PMID 27173435]; SCLT1 (IntAct/BioGRID) [PMID 26638075]; SIRT1 (BioGRID) [PMID 23382074]; SKA3 (IntAct/BioGRID) [PMID 26496610]; SKAP1 (IntAct/BioGRID) [PMID 26186194, 28514442]; SLITRK6 (BioGRID) [PMID 33961781]; SNAPC4 (BioGRID) [PMID 33961781]; SPANXN2 (BioGRID) [PMID 33961781]; SULT1C4 (BioGRID) [PMID 33961781]; TFDP3 (BioGRID) [PMID 26186194]; TFPT (IntAct/BioGRID) [PMID 27173435]; THAP11 (IntAct/BioGRID) [PMID 27173435]; TMEM52B (IntAct/BioGRID) [PMID 28514442, 33961781].
PHLDB3 interacts with TNFRSF19 (IntAct/BioGRID) [PMID 28514442, 33961781]; TOP3B (BioGRID) [PMID 35748872]; TPM3 (IntAct/BioGRID) [PMID 32296183]; TRIM52 (BioGRID) [PMID 33961781]; TUFT1 (IntAct/BioGRID) [PMID 27173435]; VPS50 (IntAct/BioGRID) [PMID 27173435]; VPS51 (IntAct/BioGRID) [PMID 27173435]; VPS53 (IntAct/BioGRID) [PMID 27173435]; YEATS4 (IntAct/BioGRID) [PMID 27173435].